OR10G4 (Homo sapiens): relations recorded in curated interaction databases

OR10G4 interacts with B4GALT1 (IntAct/BioGRID) [PMID 32296183]; RPL12 (IntAct/BioGRID) [PMID 32296183].